Organism: Mus musculus
Source: miEAA, NPInter mature

microRNAs (9):
- mmu-miR-10a-3p
- mmu-miR-10b-3p
- mmu-miR-1188-5p
- mmu-miR-143-3p
- mmu-miR-1969
- mmu-miR-22-3p
- mmu-miR-450b-3p
- mmu-miR-499-5p
- mmu-miR-92a-2-5p

microRNA set: Cd247
